aromatic desulfoglucosinolate sulfotransferase activity
Arabidopsis thaliana, Gene Ontology annotations

Catalysis of the reaction: (Z)-desulfoglucotropeolin + 3'-phosphoadenylyl sulfate = (Z)-glucotropeolin + adenosine 3',5'-bisphosphate + H+. Also converts (Z)-indolylmethyl desulfoglucosinolate to (Z)-glucobrassicin. This is the final step in the biosynthesis of the glucosinolate core structure.

Identifier: GO:0047364
Synonyms: desulphoglucosinolate sulphotransferase activity
Parent terms: is a sulfotransferase activity
Aspect: molecular function
Evidence codes: IBA biological aspect of ancestor; IDA direct assay; IEA electronic annotation

Genes annotated directly (3):
- SOT16 (sulfotransferase 16): enables, IDA PMID:15358770; IEA; IBA
- SOT17 (sulfotransferase 17): enables, IDA PMID:15358770; IBA
- SOT18 (desulfo-glucosinolate sulfotransferase 18): enables, IDA PMID:15358770; IDA PMID:19077143; IBA
